Set: reduced consciousness/confusion
Species: Homo sapiens
Database: Harmonizome dataset HPO Gene-Disease Associations
Link: http://compbio.charite.de/hpoweb/showterm?id=HP:0004372
Set type: phenotype
Association: gene-phenotype associations by mapping disease genes to disease phenotypes
Measurement: association by data aggregation

Genes (173):
MOG, FOXRED1, TCN2, MEFV, NDUFAF2, KCNQ3, CPT2, GCH1, THRA, TBP, INSR, SLC5A5, HLA-B, HFE, CPS1, ABCC8, FTL, MMAB, TFAP2B, HLCS, GLDC, AMT, TWNK, NDUFA11, HMBS,
IL10, HCRT, CPOX, GCK, NDUFS4, WFS1, NDUFV2, MT-TQ, HLA-DRB1, SLC25A13, NDUFS2, NDUFAF1, SLC22A5, LIPA, RMND1, CA5A, MT-ND6, NAGS, RANBP2, UROD, BCKDHA, MT-CO3, MT-TW, SLC16A1, ABCD4,
ABAT, DBT, NDUFAF5, SLC25A20, FBP1, PRF1, IVD, ZNF365, FGF23, DPYS, MC2R, APP, SLC25A15, ATP7B, HLA-DQB1, ADAMTS13, BCKDHB, KRT18, NDUFAF3, NDUFAF4, MT-TF, PRRT2, PCCA, MT-CO2, IL12B,
EIF2B1, PCCB, MCCC1, NDUFV1, SLC25A19, DNMT1, ACADM, PDHA1, GALT, CPT1A, TNFSF4, MMACHC, MT-TH, DLD, NUBPL, GK, LMBRD1, ACADS, MMUT, EIF2B2, GNA11, TLR4, MT-CO1, CTSH, COG6,
AIP, MMAA, NOD2, HADH, NDUFS6, COL3A1, KCNQ2, CUBN, CISD2, CASR, PRPS1, PAX8, P2RY11, NDUFB3, MYD88, MT-ND1, NFU1, SCN2A, AIFM1, ASL, ATP1A2, GCDH, MT-ND5, LYRM7, ETFDH,
AMN, SNCA, MRPS16, ACADSB, ASS1, GLUD1, DHCR7, MLX, PTS, BOLA3, STAT4, SLC2A1, CACNA1A, C4A, KRT8, IL23R, ETFA, AVP, IL12RB2, SLC19A3, MTRR, EIF2B5, ALDOB, NDUFS3, PRNP,
EIF2B3, DPYD, GCSH, MT-TS1, SLC39A4, ACADVL, HMGCL, CYP24A1, EIF2B4, MT-TL1, NDUFS1, ETFB, MT-TS2, MMADHC, SNCB, NDUFA1, BTD, GJB1, NOTCH3, OTC, ASPA, NDUFB9, MT-ND4
